Organism: Homo sapiens
Source: Alliance of Genome Resources disease annotations
Evidence codes: IAGP association of genotype and phenotype

Associated genes (1):
- SOS2 (SOS Ras/Rho guanine nucleotide exchange factor 2): implicated, IAGP

Disease: Noonan syndrome 9
A Noonan syndrome that has material basis in heterozygous mutation in the SOS2 gene on chromosome 14q21.
Identifier: DOID:0060587
Synonyms: NS9; SOS2-RELATED CONDITION
Parent terms: is a autosomal dominant disease; is a Noonan syndrome
